Organism: Mus musculus
Source: singleCellBase
Tissue: Digit tip

Markers, PMID 31902657 (4):
- Rgs5 (regulator of G-protein signaling 5)
- Mylk (myosin, light polypeptide kinase)
- Myh11 (myosin, heavy polypeptide 11, smooth muscle)
- Pdgfrb (platelet derived growth factor receptor, beta polypeptide)

Cell type: Pericytes, Digit tip
Subtypes: Pericyte cells
Papers: Acquisition of a Unique Mesenchymal Precursor-like Blastema State Underlies Successful Adult Mammalian Digit Tip Regeneration
